# NRBF2

Organism: Homo sapiens
Source: miEAA, miRTarBase mature

microRNAs (69):
- hsa-miR-6086
- hsa-miR-3666
- hsa-miR-130a-3p
- hsa-miR-1238-3p
- hsa-miR-454-3p
- hsa-miR-4691-5p
- hsa-miR-548aq-3p
- hsa-miR-5681b
- hsa-miR-548x-3p
- hsa-miR-98-3p
- hsa-miR-6792-3p
- hsa-miR-19b-3p
- hsa-miR-548h-3p
- hsa-let-7f-2-3p
- hsa-miR-526b-5p
- hsa-miR-1185-2-3p
- hsa-miR-607
- hsa-miR-548ac
- hsa-miR-670-3p
- hsa-miR-548bb-3p
- hsa-miR-3688-5p
- hsa-miR-655-5p
- hsa-miR-518a-5p
- hsa-miR-652-5p
- hsa-miR-3189-3p
- hsa-miR-212-5p
- hsa-miR-3671
- hsa-miR-4699-5p
- hsa-miR-382-3p
- hsa-miR-154-5p
- hsa-let-7f-1-3p
- hsa-miR-4789-5p
- hsa-let-7b-3p
- hsa-miR-331-3p
- hsa-miR-301b-3p
- hsa-miR-130b-3p
- hsa-miR-4671-3p
- hsa-miR-548j-3p
- hsa-miR-19a-3p
- hsa-miR-6749-3p
- hsa-miR-520g-3p
- hsa-miR-98-5p
- hsa-miR-301a-3p
- hsa-miR-503-3p
- hsa-miR-1305
- hsa-miR-644a
- hsa-miR-4528
- hsa-miR-548z
- hsa-miR-548ae-3p
- hsa-miR-548am-3p
- hsa-miR-660-3p
- hsa-miR-4295
- hsa-miR-345-3p
- hsa-miR-520h
- hsa-miR-548aj-3p
- hsa-miR-1185-1-3p
- hsa-miR-548d-3p
- hsa-miR-891a-3p
- hsa-miR-527
- hsa-miR-105-5p
- hsa-miR-7853-5p
- hsa-miR-6732-3p
- hsa-miR-377-5p
- hsa-let-7a-3p
- hsa-miR-595
- hsa-miR-5193
- hsa-miR-548ah-3p
- hsa-miR-6869-5p
- hsa-miR-552-5p
